Set: PMC4320069 F4
Species: Homo sapiens
Database: Enrichr library PFOCR Pathways 2023
Study: PMC4320069
Set type: genes read from a pathway figure of a published paper
Resource: https://pfocr.wikipathways.org/

Genes (25):
- AR (androgen receptor)
- CLDN11 (claudin 11)
- FGF10 (fibroblast growth factor 10)
- ITGA6 (integrin subunit alpha 6)
- KLK1 (kallikrein 1)
- KLK1B1
- KLK1B11
- KLK1B16
- KLK1B21
- KLK1B22
- KLK1B24
- KLK1B26
- KLK1B27
- KLK1B3
- KLK1B4
- KLK1B5
- KLK1B8
- KLK1B9
- KLK3 (kallikrein related peptidase 3)
- MSMB (microseminoprotein beta)
- NGFR (nerve growth factor receptor)
- NKX3-1 (NK3 homeobox 1)
- PMEPA1 (prostate transmembrane protein, androgen induced 1)
- TERT (telomerase reverse transcriptase)
- URI1 (URI1 prefoldin like chaperone)
